Gene list: PMC4060771-170289.f1.pdf-293-PRKCH PRKCH
Species: Homo sapiens
Database: Enrichr library Rummagene kinases
Study: PMC4060771
Set type: gene sets mined from supplementary tables of open-access papers
Resource: https://rummagene.com/

Genes (46):
ACSS1, AHNAK, ANK3, ARSJ, ASAP2, CACNA1D, CCNG2, CD59, CHRM3, CYP1B1, DAPK1, DDB1, ETS2, FAM149A, FOXA1, GAB1, HACD1, HOXA13, HOXA5, INSIG2, ITGAV, LAMB1, MASTL, MATN2, MLLT3,
MYH11, NFIA, NFIB, NRP1, OSBPL1A, OTUD1, PDE10A, PELI1, PGAP4, PLCE1, PPM1K, PPP2CA, REXO2, RUNX2, SLC7A2, SPAG1, STXBP6, TAPBP, TGFB1, TLE1, UTP4
